Organism: Macaca mulatta
Source: Gene Ontology annotations
Aspect: molecular function
Evidence codes: IEA electronic annotation

Genes annotated directly (3):
- NUBP1 (NUBP iron-sulfur cluster assembly factor 1, cytosolic): enables, IEA
- NUBP2 (NUBP iron-sulfur cluster assembly factor 2, cytosolic): enables, IEA
- NUBPL (NUBP iron-sulfur cluster assembly factor, mitochondrial): enables, IEA

GO term: ATP-dependent FeS chaperone activity
Binding to and delivering metal ions to a target protein, driven by ATP hydrolysis.
Identifier: GO:0140663
Synonyms: ATP-dependent FeS carrier activity
Parent terms: is a metallochaperone activity; is a ATP-dependent activity
